Gene list: TUT1
Species: Homo sapiens
Database: Harmonizome dataset Pathway Commons Protein-Protein Interactions
Description: terminal uridylyl transferase 1, U6 snRNA-specific. This gene encodes a nucleotidyl transferase that functions as both a terminal uridylyltransferase and a nuclear poly(A) polymerase. The encoded enzyme specifically adds and removes nucleotides from the 3' end of small nuclear RNAs and select mRNAs and may function in controlling gene expression and cell proliferation.[provided by RefSeq, Apr 2009] (NCBI Entrez Gene Database, 64852)
Link: http://www.ncbi.nlm.nih.gov/gene/64852
Set type: interacting protein
Association: protein-protein associations from low-throughput or high-throughput protein-protein interaction data
Measurement: association by data aggregation

Genes (108):
ACTA2, ACTB, ADSL, AKAP7, ALDOA, ANKRD18A, ATP5F1A, ATP5F1B, ATR, CALML3, CDC37, CKB, CMSS1, CPS1, CPSF1, CPSF2, CPSF3, CPSF4, CSTF1, CSTF2, DCP1A, DCP1B, DDX23, DDX47, EDC3,
EEF1A1, EIF4E2, FABP4, FBXO6, FRG1, GPHN, H1-0, H2BC5, H4C6, HMGCS2, HMOX1, HNF4A, HSPB1, KDM5B, KRT17, KRT31, KRT33B, KRT34, KRT8, KRT81, KRT85, LGALS7B, LRRC15, LSM2, LSM4,
LSM6, LSM7, MEPCE, MYH13, MYH2, MYH4, MYH7, MYH9, MYL3, MYLK2, N4BP2L2, NAA38, PAPOLA, PFDN1, PFDN4, PFDN5, PFDN6, PGAM2, PIN1, PIP5K1A, PPIH, PRKDC, PRP4K, PRPF3, PRPF31,
PRPF4, PRPF6, PRPF8, PSMD11, RBM42, RMP64, RNF40, RPF2, RRP15, SART1, SART3, SELENBP1, SFN, SNRNP27, SNRNP40, SOX2, SRBD1, SUMO2, SYMPK, TIMELESS, TUBA1C, TXNL4A, UBC, USP15, USP39,
USP4, VBP1, VSIG8, WNK4, YWHAB, YWHAE, YWHAQ, YWHAZ
